# thiamine catabolic process

Organism: Saccharomyces cerevisiae S288C
Source: Gene Ontology annotations
Aspect: biological process
Evidence codes: IDA direct assay

The chemical reactions and pathways resulting in the breakdown of thiamine (vitamin B1), a water soluble vitamin present in fresh vegetables and meats, especially liver.

Genes annotated directly (1):
- THI20 (trifunctional hydroxymethylpyrimidine kinase/phosphomethylpyrimidine kinase/thiaminase): involved in, IDA PMID:15967475

Identifier: GO:0009230
Synonyms: thiamin catabolic process; thiamine breakdown; thiamine catabolism; thiamine degradation; vitamin B1 catabolic process; vitamin B1 catabolism
Parent terms: is a thiamine metabolic process; is a primary alcohol catabolic process; is a thiamine-containing compound catabolic process
